# anthranilate phosphoribosyltransferase activity

Organism: Arabidopsis thaliana
Source: Gene Ontology annotations
Aspect: molecular function
Evidence codes: IEA electronic annotation; TAS traceable author statement

Catalysis of the reaction: N-(5-phospho-beta-D-ribosyl)anthranilate + diphosphate = 5-phospho-alpha-D-ribose 1-diphosphate + anthranilate.

Genes annotated directly (1):
- TRP1: enables, TAS PMID:9017401; IEA

Identifier: GO:0004048
Parent terms: is a pentosyltransferase activity
